# PMC5552680-41598 2017 8329 MOESM3 ESM.xlsx-FOXO4up-Cancer Pathways Up-Regulated By FOXO4

Organism: Homo sapiens
Source: Enrichr library Rummagene signatures
Set type: gene sets mined from supplementary tables of open-access papers
Resource: https://rummagene.com/

Labelled up (16):
CDK2, COL4A6, ETS1, FGF12, FGF13, ID4, MCM7, PITX2, PLD1, RAD21, SMAD1, SMAD3, SP1, STAT5B, TP53, TPR

Study: PMC5552680
